Organism: Mus musculus
Source: Gene Ontology annotations
Aspect: biological process
Evidence codes: IDA direct assay; IEA electronic annotation; IGI genetic interaction; IMP mutant phenotype; ISO sequence orthology; ISS sequence or structural similarity

Genes annotated directly (18):
- Ncoa3 (nuclear receptor coactivator 3): acts upstream of or within, IMP PMID:22977234
- Yap1 (yes-associated protein 1): acts upstream of or within, IDA PMID:20516196
- Ccnk (cyclin K): acts upstream of or within, IMP PMID:22547058
- Hes1 (hes family bHLH transcription factor 1): involved in, IEA; ISO
- Zfp36l2 (zinc finger protein 36, C3H type-like 2): involved in, IMP PMID:23748442
- Lbh (limb-bud and heart): involved in, IMP PMID:25655704
- Stat3 (signal transducer and activator of transcription 3): acts upstream of or within, IMP PMID:25335925
- Ythdf2 (YTH N6-methyladenosine RNA binding protein 2): involved in, ISS; IEA; ISO
- Cdk12 (cyclin dependent kinase 12): acts upstream of or within, IMP PMID:22547058 | involved in, IEA
- Trim6 (tripartite motif-containing 6): involved in, IMP (has input Nanog; occurs in embryonic stem cell; has input Lif) PMID:22328504
- Nelfb (negative elongation factor complex member B): involved in, IMP PMID:19340312
- Mir125a (microRNA 125a): acts upstream of or within, IGI with Vsir (negatively regulates stem cell differentiation) PMID:22751012; IMP (negatively regulates stem cell differentiation) PMID:22751012
- Notch1 (notch 1): involved in, IEA; ISO
- Hes5 (hes family bHLH transcription factor 5): involved in, ISS; IEA; ISO
- Cdk13 (cyclin dependent kinase 13): acts upstream of or within, IMP PMID:22547058 | involved in, IEA
- Esrrb (estrogen related receptor, beta): involved in, IMP PMID:26206133
- Jag1 (jagged 1): involved in, IEA; ISO
- Hnrnpu (heterogeneous nuclear ribonucleoprotein U): involved in, IMP PMID:21235343; IEA; ISO

Further genes annotated to more specific terms (9):
Mir154 N4bp2l2 Hspa9 Tmsb4x Rest Tcf15 Nfe2l2 Gsk3b Prickle1

GO term: negative regulation of stem cell differentiation
Any process that stops, prevents or reduces the frequency, rate or extent of stem cell differentiation.
Identifier: GO:2000737
Parent terms: is a negative regulation of cell differentiation; is a regulation of stem cell differentiation
Regulates: negatively regulates stem cell differentiation
Child terms with annotated genes: negative regulation of cardioblast differentiation (1); negative regulation of hematopoietic stem cell differentiation (5); negative regulation of mesenchymal stem cell differentiation (3)
